# Hoof

Organism: Homo sapiens
Source: Enrichr library Jensen TISSUES
Set type: genes or proteins expressed in a tissue or cell type
Resource: http://tissues.jensenlab.org/

Genes (14):
TOP3A DSCR8 ISM2 CALML5 DEF6 MOB1A NFAM1 CDY2A CDY1B INTS11 GPR15 CDY2B BTD CDY1
